Organism: Homo sapiens
Source: miEAA, NPInter mature

microRNAs (1):
- hsa-miR-21-3p

microRNA set: Tiam1
